# RP11-793H13.3

Organism: Homo sapiens
Source: miEAA, NPInter precursor

microRNAs (3):
- hsa-mir-99a
- hsa-mir-99b
- hsa-mir-150
